Organism: Homo sapiens
Source: Harmonizome dataset TargetScan Predicted Nonconserved microRNA Targets
Set type: microRNA
Association: target gene-microRNA associations predicted using nonconserved miRNA seed sequences
Measurement: association by computational motif search

Genes (370):
ZDHHC13 ANLN CEP126 PPIL3 ARHGAP1 NKAPD1 ZKSCAN1 UBASH3B HINT1 PTX3 HSD17B11 DNHD1 EIF2AK3 ARHGAP28 COQ10B ACTN1 POU5F1 SLC19A1 CLDND1 RANBP9 CREG1 MTMR10 SEMA4D COL24A1 SH3YL1
OOEP SLCO4C1 NTS MDFIC TOR1B IARS1 RNLS UFC1 TLK1 TNIP2 RSF1 CHM INA KIAA0753 ZNF559 RBBP6 CNOT7 FLVCR1 NAMPT RGN LEPROTL1 POLR2G ADGRL4 SLC24A3 FGF12
ALDH1L2 HHIP DDX52 BLOC1S2 MAGEF1 CIMIP6 TMEM106B CACNA2D4 ATL2 ARG1 DNAJA2 MKRN3 SNRPB2 TRAF6 TRAPPC13 CR1 B3GNT5 SERTM1 MDH1B DARS1 SLC35A5 COBL WNK3 FCRL6 ETFRF1
ABCC9 TIPARP EIF2A SKA2 PPP1R21 PGAM5 CREB3 TES MARCHF7 NUS1 IGF1 MGAT2 P2RY1 CLK4 ELL2 CHRM2 MCF2 CREM SORCS3 KLHL25 ZIK1 PIK3C2A GORAB CDKL2 ZNF343
GRIN3A ROCK2 DUXA FGA XIRP2 KRT28 LY9 IFNA5 REXO1L1P ALG13 ZBTB22 FLI1 CLHC1 SREK1IP1 DPYD CES4A FPR2 MYO18A PCDHB12 PRRG1 ARHGAP6 RFT1 SUCO ZNF575 HEPH
UBE2V2 ST3GAL2 CDIN1 FOXN1 GAB4 DELE1 PRIM2 CD86 APOH CHST7 CAD LPIN1 CLEC2A BBS9 GPC5 TMEM232 ADAM18 SCAI TTC22 OLFML2A LYSMD3 PLEKHA1 TFAP2C ABI2 AFG2B
NKIRAS2 LRP2 PHF24 DSEL COL4A6 REEP3 EP300 PSD2 WWP2 TECPR2 IFNA4 DNM1L LOX FBXL2 LYVE1 TSEN34 HPSE2 PAM TIMM17A CUL5 EFCAB13 MACF1 SLC2A12 SRI BCKDHB
IFNA10 IFNA14 MAP4K4 NEDD4 SPMIP4 IFNA17 IFNA16 PHACTR3 LY6G5C C17orf78 SEC22A VWA2 VASH1 HAS2 SRR ECT2L MOG ZNF43 MEP1A CHMP7 SEC11A OGA NCKAP1 CCDC8 PTHLH
ZNF529 RBM41 B3GNT9 IFNA21 CLOCK KALRN ZIM2 C1RL TPRG1 DPT IFNA7 DUSP10 CAPN2 COLGALT2 SYBU HCCS SPTLC3 DDX55 UTP6 USP9Y THTPA SPATA13 ITGA1 HBP1 GNAI1
DENND2D KCTD1 IFT70A KIF21A DOK5 COLEC10 NR3C2 MAOB NHSL1 RNF212 SYNPO2 FBXL14 ZNF716 DECR2 ANAPC7 CTSE MYO19 VSIR TOR1AIP1 SCAMP1 FOXF2 USP10 SFXN2 DEAF1 SFMBT1
KCNH5 ZNF675 SP7 ARSJ UBE2G2 SLC25A26 LGI1 FNDC1 SFRP1 FOXP1 DCAF4L2 IFNAR1 TMEM43 ABCA1 ZNF681 TBL2 MET HEY2 ZNF174 RASSF5 CH25H NDUFV3 ESR1 POLR2K ZBTB33
PRSS35 LPAR5 VIPAS39 TNFSF15 FAHD1 IGSF11 CHST2 EPB41L5 YAP1 TBC1D8B CLEC6A PRMT8 TUBGCP5 USP4 FAM161A FOXK2 EZR LSG1 RBMS2 SAMD12 ZNF74 FOXI1 TPM4 HCP5 MYORG
GLRA1 ATL3 CCNI2 DENND10 ZNF223 RAB28 TYW1 SIGLECL1 EBNA1BP2 CTNNA1 AMACR GBP6 CC2D1B PLEKHA5 SH3GL2 USP6 MAP4K3 CLDN16 LCP2 NCAM1 C22orf39 MARVELD3 TOMM20 CDK13 NIBAN1
YES1 RPL36A AFAP1 SYCP2 RGS7 FAM3A PPP1R14C GABRA1 TYW1B SH3PXD2B DYM C8A APOBEC4 CLTRN GNAT1 ZNF273 NEB SLC26A1 PHIP MBD3L3 MBD3L4 MBD3L5 ZMYND8 NRDE2 DMRT2
C1orf198 HABP2 SRSF8 DCAF10 RASA1 PTK2 ACP1 TMEM236 SLC25A38 GHSR KICS2 ZMIZ1 ABRA IL33R FBXO4 STAM2 SH2D2A LRRFIP1 MBD3L2 FAM161B

Gene set: hsa-miR-595
microRNA 595. microRNAs (miRNAs) are short (20-24 nt) non-coding RNAs that are involved in post-transcriptional regulation of gene expression in multicellular organisms by affecting both the stability and translation of mRNAs. miRNAs are transcribed by RNA polymerase II as part of capped and polyadenylated primary transcripts (pri-miRNAs) that can be either protein-coding or non-coding. The primary transcript is cleaved by the Drosha ribonuclease III enzyme to produce an approximately 70-nt stem-loop precursor miRNA (pre-miRNA), which is further cleaved by the cytoplasmic Dicer ribonuclease to generate the mature miRNA and antisense miRNA star (miRNA*) products. The mature miRNA is incorporated into a RNA-induced silencing complex (RISC), which recognizes target mRNAs through imperfect base pairing with the miRNA and most commonly results in translational inhibition or destabilization of the target mRNA. The RefSeq represents the predicted microRNA stem-loop. [provided by RefSeq, Sep 2009] (NCBI Entrez Gene Database, 693180)
Link: http://www.targetscan.org/cgi-bin/targetscan/vert_70/targetscan.cgi?mirg=hsa-miR-595
